Organism: Mus musculus
Source: Gene Ontology annotations
Aspect: biological process
Evidence codes: IDA direct assay; IMP mutant phenotype; ISO sequence orthology

Genes annotated directly (12):
- Tlr9 (toll-like receptor 9): involved in, IDA PMID:15356140
- Tnf (tumor necrosis factor): involved in, ISO
- Casp1 (caspase 1): involved in, ISO
- Gbp5 (guanylate binding protein 5): involved in, IMP PMID:22461501
- Nek7 (NIMA (never in mitosis gene a)-related expressed kinase 7): acts upstream of or within, ISO
- Tlr2 (toll-like receptor 2): involved in, IDA PMID:15356140
- Nlrp9b (NLR family, pyrin domain containing 9B): involved in, IMP PMID:28636595
- Dhx9 (DExH-box helicase 9): involved in, IMP PMID:28636595
- Usp50 (ubiquitin specific peptidase 50): acts upstream of or within, IMP (occurs in bone marrow macrophage) PMID:28094437
- Nlrp3 (NLR family, pyrin domain containing 3): acts upstream of or within, ISO
- Gsdmd (gasdermin D): involved in, ISO
- Nlrp6 (NLR family, pyrin domain containing 6): acts upstream of or within, ISO

GO term: positive regulation of interleukin-18 production
Any process that activates or increases the frequency, rate, or extent of interleukin-18 production.
Identifier: GO:0032741
Synonyms: positive regulation of IL-18 production; up regulation of interleukin-18 production; up-regulation of interleukin-18 production; upregulation of interleukin-18 production
Parent terms: is a positive regulation of cytokine production; is a regulation of interleukin-18 production
Regulates: positively regulates interleukin-18 production
